microRNA set: glycolate catabolic process (GO:0046296)
Species: Mus musculus
Database: miEAA, GO Annotations indirect mature

microRNAs (6):
- mmu-miR-129-5p
- mmu-miR-1958
- mmu-miR-369-3p
- mmu-miR-374c-5p
- mmu-miR-511-5p
- mmu-miR-712-5p
